Organism: Homo sapiens
Source: Harmonizome dataset GO Biological Process Annotations 2023
Set type: biological process
Association: gene-biological process associations from curated gene annotations
Measurement: association by literature curation

Genes (5):
- CAV1 (caveolin 1)
- NR1H2 (nuclear receptor subfamily 1 group H member 2)
- NR1H3 (nuclear receptor subfamily 1 group H member 3)
- PROM2 (prominin 2)
- STX1B (syntaxin 1B)

Set: negative regulation of pinocytosis
Any process that stops, prevents, or reduces the frequency, rate or extent of pinocytosis. Pinocytosis is the process in which cells take in liquid material from their external environment; literally 'cell drinking'. Liquid is enclosed in vesicles, formed by invagination of the plasma membrane. These vesicles then move into the cell and pass their contents to endosomes. (Gene Ontology, GO_0048550)
Link: http://amigo.geneontology.org/amigo/term/GO_0048550
